Organism: Homo sapiens
Source: Harmonizome dataset HMDB Metabolites of Enzymes
Set type: metabolite
Association: protein-metabolite associations by manual literature curation
Measurement: association by literature curation

Genes (8):
MOGAT2, MGLL, MOGAT3, LIPE, ENPP6, AGK, MOGAT1, ACP6

Gene list: MG(18:1(9Z)/0:0/0:0)
Link: http://www.hmdb.ca/metabolites/HMDB11567
